EPHA8 (EPH receptor A8)
Homo sapiens, KEA3, STRING library

Content: functional partners from STRING

Associated proteins (1095):
A1BG-AS1, ABI1, ABI2, ABI3, ABL1, ABL2, ABLIM2, ABRA, ACOT1, ACOT2, ACP1, ACTL6B, ADAM10, ADNP, AFDN, AGK, AGRN, AIF1L, ALG1, ALG11, ALG1L1P, ALG1L2, ALG2, ALX3, AMH,
ANK1, ANK2, ANK3, ANKAR, ANKDD1A, ANKDD1B, ANKEF1, ANKHD1, ANKLE1, ANKRD17, ANKRD24, ANKRD27, ANKRD44, ANKRD46, ANKRD53, ANKRD60, ANKRD61, ANKRD65, ANKS1A, ANKS1B, ANKS3, ANKS4B, ANKS6, APC, APC2,
APIP, APP, AQP1, ARF1, ARF3, ARF4, ARF5, ARF6, ARHGAP33, ARHGAP35, ARHGAP39, ARHGEF10, ARHGEF15, ARHGEF16, ARL1, ARL10, ARL11, ARL13B, ARL14, ARL15, ARL16, ARL17A, ARL17B, ARL3, ARL4A,
ARL4C, ARL4D, ARL5A, ARL5B, ARL5C, ARL6, ARL8A, ARL8B, ARL9, ARPC1A, ARPC2, ARVCF, ASB7, ASH1L, ATAD2B, ATCAY, ATF6, ATF6B, ATN1, ATP13A2, ATP13A3, ATP13A4, ATP13A5, ATP1A3, ATP2B2,
ATP2B3, ATP5MJ, ATXN2, ATXN2L, AXIN1, AXIN2, AZI2, BCAN, BCAR1, BDNF, BIRC6, BMP10, BMP15, BMP2, BMP2K, BMP3, BMP4, BMP5, BMP6, BMP7, BMP8A, BMP8B, BNIP1, BPTF, BRD7,
BRD9, BRSK1, BRSK2, BUB1B-PAK6, BUD31, C1QL2, C8B, CABP1, CACNA1B, CALB1, CAMK2A, CAMK2B, CAMK2D, CAMK2G, CAMKV, CASK, CASKIN1, CASKIN2, CBL, CBLB, CBLC, CCDC39, CD4, CD44, CDC34,
CDC42, CDH1, CDH17, CDH2, CDH6, CDK12, CDK13, CDK19, CDK5R2, CDK8, CDKN2A, CDKN2B, CECR2, CELA1, CERS1, CETN1, CFL1, CFL2, CHGB, CHKA, CHKB, CHL1, CHN1, CHN2, CHRNA4,
CHST8, CIZ1, CLIP4, CLK3, CLSTN1, CLSTN2, CLSTN3, CNKSR1, COXFA4L2, CPLANE2, CREB1, CREBBP, CRHR1, CRK, CRKL, CSDC2, CSNK1G1, CSNK1G2, CSNK1G3, CSNK2B, CSPG5, CTNNB1, CTNND1, CTNND2, CTTN,
CUL2, CYTIP, DAAM1, DAAM2, DAB1, DAB2, DCC, DCLK1, DCN, DCX, DDR1, DDX46, DEFB123, DEK, DERL1, DERL2, DERL3, DIP2A, DIP2B, DIP2C, DIRAS1, DIRAS2, DIRAS3, DLG1, DLG2,
DLG3, DLG4, DLG5, DLL3, DLL4, DMC1, DMRTC1B, DNAJC27, DNAJC6, DOK1, DOK2, DOK3, DOK4, DOK5, DOK6, DOK7, DPY30, DRC8, DRD2, DSCAM, DSCAML1, DSTN, DUSP15, DUSP22, DUSP26,
DUSP6, DUSP8, DUSP9, DVL1, DVL2, DVL3, DYRK3, EFNA1, EFNA2, EFNA3, EFNA4, EFNA5, EFNB1, EFNB2, EFNB3, EGF, EGFLAM, EGFR, EIF2B2, EIF2S1, EIF3I, EIF4E1B, EIF4G1, EIF4G2, EIF4G3,
ELAVL3, ELF2, EMX1, ENAH, ENDOG, EP300, EPHA1, EPHA10, EPHA2, EPHA3, EPHA4, EPHA5, EPHA6, EPHA7, EPHB1, EPHB2, EPHB3, EPHB4, EPHB6, EPM2A, EPO, ERAS, ERBB2, ERBB4, ERLEC1,
ETNK1, ETNK2, EVL, EYS, FAM174C, FBXL5, FGD4, FGF2, FGFR2, FHDC1, FKBP10, FKBP11, FKBP14, FKBP15, FKBP1A, FKBP1B, FKBP1C, FKBP2, FKBP3, FKBP4, FKBP5, FKBP6, FKBP7, FKBP8, FKBP9,
FMN1, FMN2, FMNL1, FN1, FOS, FOXD3, FOXG1, FRAT1, FRAT2, FRMPD2, FRS2, FRS3, FYN, FZD1, FZD3, GAD1, GAK, GAS7, GCN1, GDF1, GDF10, GDF11, GDF15, GDF2, GDF3,
GDF5, GDF6, GDF7, GDF9, GEM, GIGYF1, GIGYF2, GIT1, GNAI1, GNAI3, GNAO1, GOPC, GPN2, GPR157, GRAP, GRAP2, GRAPL, GRB2, GRID2IP, GRIN1, GRIN2A, GRIN2B, GRIP1, GRIP2, GRM1,
GRM4, GRM5, GYS1, GYS2, H2AZ1, H2AZ2, HACE1, HCN4, HECTD1, HELZ2, HGF, HGS, HNF4A, HNRNPD, HOXB1, HOXB8, HPCA, HPCAL4, HRAS, HRH3, HSP90AA1, HSP90AB1, HSP90B1, HSPBP1, HSPG2,
HTR1A, HTR3C, HUNK, IGDCC3, IGF1, IGF2, IGFBPL1, IGHV3-11, IGHV3-15, IGHV3-43D, IGHV4-38-2, IGLL5, IGSF9B, IL13, IL16, ILKAP, INF2, INHA, INHBA, INHBB, INHBC, INHBE, INPP5B, INPP5D, INPP5E,
INPP5J, INPP5K, INPPL1, INS, INS-IGF2, INSRR, IRS1, IRS2, IRS4, ISL1, ITSN1, ITSN2, JPH3, JUP, KALRN, KCNIP3, KCNJ4, KCNQ2, KDM6A, KDM6B, KDR, KIAA1614, KIDINS220, KIF16B, KIF17,
KIF1A, KIF26A, KIF3C, KIF5A, KIF5C, KLHDC9, KNDC1, KRAS, LDB1, LDB2, LEFTY1, LEFTY2, LGALS4, LGALS8, LHX2, LINGO1, LMX1A, LMX1B, LNX1, LNX2, LOC102724560, LONRF2, LRCH4, LRFN1, LRFN2,
LRFN5, LRGUK, LRIT1, LRIT3, LRP8, LRRC10B, LRRC3B, LRRC4, LRRC4B, LRRC4C, LRRK1, LRRN1, LRRTM1, LRRTM2, LRRTM3, LRRTM4, LRTM2, MAG, MAGI3, MANEA, MANEAL, MAP2K1, MAP2K2, MAP2K5, MAP3K15,
MAP3K5, MAP3K6, MAP3K9, MAP7D1, MAPK1, MAPK11, MAPK12, MAPK13, MAPK14, MAPK15, MAPK3, MAPK4, MAPK6, MAPK7, MAPRE3, MARK1, MAST1, MCM4, MDM4, MED12, MED12L, MEF2C, MEIS1, MEIS2, MELK,
MET, MIB1, MIB2, MOSPD1, MOSPD3, MPDZ, MPP2, MRAS, MRPL16, MST1R, MSTN, MTA1, MTA2, MTA3, MTOR, MYC, MYSM1, NANOG, NAP1L2, NAP1L3, NAPB, NCAM1, NCAN, NCK1, NCK2,
NCKAP1, NCKAP1L, NCS1, NEO1, NEUROD1, NEUROD4, NFKBIZ, NGEF, NGF, NGFR, NHERF1, NHERF2, NHERF4, NIM1K, NKX2-1, NLGN1, NLGN2, NLGN3, NLGN4X, NME8, NMRK2, NODAL, NOTCH1, NR1D2, NR4A1,
NR4A2, NR4A3, NRARP, NRAS, NRP1, NRXN1, NRXN2, NRXN3, NTF3, NTF4, NTN1, NTN5, NTNG1, NTNG2, NTRK2, NUMB, NUMBL, OCRL, OGT, OMG, OR5H14, OS9, PAG1, PAIP1, PAK1,
PAK2, PAK3, PAK4, PAK5, PARD3, PARD3B, PARD6A, PARD6B, PARD6G, PASK, PATJ, PAX6, PAX7, PBRM1, PBX1, PBX2, PBX3, PCBP1, PCDH11X, PDGFRB, PDLIM4, PDP1, PDP2, PDPK1, PDZD11,
PDZD2, PDZD4, PDZD7, PDZK1, PDZRN3, PDZRN4, PERP, PHLPP2, PICK1, PIDD1, PIGA, PIK3CG, PIK3R6, PIM1, PIM2, PIM3, PKHD1L1, PKLR, PKM, PLCB1, PLCB2, PLCB3, PLCB4, PLCD1, PLCD3,
PLCD4, PLCE1, PLCG1, PLCG2, PLCH1, PLCH2, PLCL1, PLCL2, PLCZ1, PLEC, PLK5, PLXNA1, PLXNA2, PLXNA3, PLXNA4, PLXNB1, PLXNB2, PLXNB3, PLXNC1, PLXND1, POFUT2, PP2D1, PPEF1, PPEF2, PPM1A,
PPM1B, PPM1D, PPM1E, PPM1F, PPM1G, PPM1K, PPM1L, PPM1N, PPP1CA, PPP1CB, PPP1CC, PPP2CA, PPP2CB, PPP2R2C, PPP2R5A, PPP2R5B, PPP2R5C, PPP2R5D, PPP2R5E, PPP3CA, PPP3CB, PPP3CC, PPP4C, PPP5C, PPP5D1P,
PPP6C, PPTC7, PRKAA1, PRKAA2, PRKG1, PRPF19, PRRT3, PSD, PSD2, PSEN1, PSME3IP1, PTEN, PTK2, PTK2B, PTPN1, PTPN11, PTPN12, PTPN13, PTPN14, PTPN18, PTPN2, PTPN20, PTPN21, PTPN22, PTPN23,
PTPN3, PTPN4, PTPN5, PTPN6, PTPN7, PTPN9, PTPRA, PTPRB, PTPRC, PTPRD, PTPRE, PTPRF, PTPRG, PTPRH, PTPRJ, PTPRK, PTPRM, PTPRN, PTPRN2, PTPRO, PTPRQ, PTPRR, PTPRS, PTPRT, PTPRU,
PTPRZ1, PVALB, PXN, RAB11A, RAB11B, RAB12, RAB14, RAB25, RAB2A, RAB2B, RAB39A, RAB39B, RAB42, RAB4A, RAB4B, RAB5A, RAB6B, RABGEF1, RABL2A, RABL2B, RAC1, RAC2, RAC3, RAD21, RAD21L1,
RAD51, RAD51B, RAD51C, RAD51D, RALA, RALB, RAP1A, RAP1B, RAP2A, RAP2B, RAP2C, RASA1, RASD1, RASD2, RASL10A, RASL10B, RASL11A, RASL11B, RASL12, RBFOX3, RBM15, RBM15B, REC8, RELN, REM1,
REM2, RERE, RERG, RERGL, RESP18, RET, RGS1, RGS10, RGS11, RGS12, RGS13, RGS14, RGS16, RGS17, RGS18, RGS19, RGS2, RGS20, RGS21, RGS3, RGS4, RGS5, RGS6, RGS7, RGS8,
RGS9, RHBDL1, RHBDL2, RHBDL3, RHEB, RHEBL1, RHOA, RHOB, RHOBTB1, RHOBTB2, RHOBTB3, RHOC, RHOD, RHOF, RHOG, RHOH, RHOJ, RHOQ, RHOT1, RHOT2, RHOU, RHOV, RIMS4, RIN1, RIN3,
RINL, RIT1, RIT2, RNASEL, RND1, RND2, RND3, ROBO1, ROBO2, ROBO3, ROBO4, RP1L1, RPL10, RPL10L, RPS27A, RPS6KB2, RRAD, RRAS, RRAS2, RTN4, RTN4R, RTN4RL1, RYK, SAMD4A, SAMD5,
SAMSN1, SASH1, SASH3, SDK2, SEBOX, SEMA3A, SEMA3B, SEMA3C, SEMA3D, SEMA3E, SEMA3F, SEMA3G, SEMA4A, SEMA4B, SEMA4C, SEMA4D, SEMA4F, SEMA4G, SEMA5A, SEMA5B, SEMA6A, SEMA6B, SEMA6C, SEMA6D, SEMA7A,
SEPTIN3, SETBP1, SFN, SGK3, SH2D1A, SH2D1B, SH3GL1, SHANK1, SHANK2, SHC1, SHC2, SHC3, SHC4, SHH, SIL1, SKP1, SLC11A1, SLC11A2, SLC15A3, SLC17A6, SLC17A7, SLC32A1, SLC35B1, SLC6A11, SLC8A2,
SLF1, SLIT1, SLIT2, SLIT3, SMAD2, SMAD3, SMARCE1, SNCB, SPDEF, SPEN, SPRED1, SPRED2, SPRED3, SPTBN2, SPTBN4, SRF, SRGAP1, SRRM1, STAM, STAM2, STAT1, STAT2, STAT3, STAT4, STAT5A,
STAT5B, STAT6, STK11, STK32A, STK32B, STK32C, STK40, STXBP5L, SWSAP1, SYN1, SYNJ1, SYNJ2, SYNJ2BP, SYNPO2, TAB1, TAF3, TAF7, TAF7L, TAMALIN, TBC1D20, TBKBP1, TCF7L2, TDG, TEK, TFAP2B,
TGFB1, TGFB2, TGFB3, TGIF1, TIAM1, TIE1, TJP1, TLNRD1, TMCC1, TMCC2, TMEM169, TMEM181, TMEM47, TMPRSS11D, TMPRSS15, TNK1, TNK2, TNKS, TNKS2, TNRC6C, TNS1, TNS2, TNS3, TNS4, TP53RK,
TPTE, TPTE2, TRAF7, TRAP1, TRIB1, TRIB2, TRIB3, TRIM23, TRIM67, TRIM9, TRRAP, TSSK1B, TSSK2, TSSK3, TSSK4, TSSK6, TTBK1, TTC13, TUBB2A, TUBB2B, UAP1, UAP1L1, UBE2A, UBE2B, UBE2C,
UBE2D1, UBE2D2, UBE2D3, UBE2D4, UBE2E1, UBE2E2, UBE2E3, UBE2G1, UBE2I, UBE2J1, UBE2K, UBE2L3, UBE2L6, UBE2N, UBE2O, UBE2R2, UBE2S, UBE2T, UBE2U, UBE2W, UBE2Z, UGP2, UNC13A, UNC5A, UNC5B,
UNC5C, UNC5D, USH1C, USH1G, USP10, USP32, USP45, UTP11, VAC14, VAPA, VAPB, VASP, VAV1, VAV2, VAV3, VCL, VEGFA, VPREB1, VPS35, VPS41, VSNL1, WAS, WASL, WDR64, WFDC1,
WHRN, WNT1, WNT5A, XPNPEP3, XRCC3, YWHAB, YWHAE, YWHAG, YWHAH, YWHAQ, YWHAZ, ZBTB22, ZBTB5, ZFHX2, ZFYVE1, ZFYVE19, ZIC1, ZIC3, ZNF622, ZSCAN2
